Transcription factor: TFCP2L1 (transcription factor CP2 like 1)
Species: Homo sapiens
Database: ChEA3, Enrichr query co-occurrence library
Content: the 300 genes that most often appear with the factor in gene lists submitted for enrichment analysis

Co-occurring genes (298):
HOOK1, TINAGL1, PTP4A3, KLF4, HOOK2, VSIG2, CELSR1, EGR1, PXDN, NCOA3, BHLHE40, AURKB, SGK1, LRIG1, FOS, DLEC1, DDR2, PDK4, CHEK2, CXXC1, LAMC2, COBL, CA2, MRTFA, CDKN1A,
FKBP5, KLF5, CCN2, CXCL10, KIT, FZR1, ELF3, NDRG1, ATP1B1, ATF3, SGK3, SORL1, SDC4, PROM1, PLPPR3, LAMB3, THBS1, TNS1, KLF9, DDIT4, FN1, LGALS3, EPAS1, TGM2, GDF15,
CD9, CSTB, SLC7A8, EMP1, COL4A1, LPAR1, TXNIP, ZBTB16, KRT8, IGFBP5, FANCA, FMO4, DPP4, MAFB, CLU, KRT19, WWC1, CPM, DSP, SERPINB8, LCN2, EHF, WFDC2, FGFR2, KRT7,
MPZL2, IGFBP3, SOX9, CCND1, POLR2D, SPINT1, COL1A1, MME, C3, DUSP12, PCDHB16, VEGFA, EPCAM, SERPINE1, ITGA6, CCN1, ID1, ALDH1A1, DPYSL2, KRT18, PERP, BTG2, MGLL, TBX3, NIBAN1,
REXO2, HPGD, CD44, TMPRSS2, FLNB, RBM47, DUSP4, EGLN3, NELL2, GLUL, PPARG, TIMP3, CYP1B1, SFRP1, DUSP6, PRNP, MT2A, SLC2A1, JUN, FADS1, LIFR, KLF6, CPA4, TGFBI, IGFBP2,
ERRFI1, MTUS1, GADD45B, PPARGC1A, HSPB1, LGALS12, GSN, FOSL2, ANO1, SORBS2, SOCS3, PIK3R1, PDPK1, CCND2, AHNAK, CLMN, GPX3, EPHA2, GPRC5A, RGS2, LPL, KCNK5, AQP3, ID3, CEBPD,
PMEPA1, MELTF, AKAP12, EGFR, PTGS2, GATA3, RETREG1, EPHA4, SLC4A4, LGALSL, ANK3, ITM2C, ETV5, ETS2, NR4A1, IRF6, SCNN1A, NAV2, NDRG2, APOE, TGFBR3, SLC7A2, PHLDA1, SOX4, ANPEP,
NUPR1, ADGRG1, DSC3, DSG2, ANXA3, PAPSS2, PRKCSH, MET, RHPN2, PRSS23, IRS2, ARL4C, ADM, PADI2, ERBB3, GRHL2, TNS3, PPL, CLDN4, JUNB, FGFR1, SLC7A5, EPHX2, COL4A2, EFNB2,
CORO2A, EDN1, ENC1, DEPTOR, PKP2, SOCS2, SLC40A1, FOSB, GJB2, SERPINE2, PLPP3, ANXA2, UPP1, FGFR3, EFEMP1, FBXO32, TGFB2, SELENBP1, FZD9, LMO7, DPYSL3, F2RL1, TRIM2, CNTN1, CKB,
KCNMA1, CXCR4, CHD6, PTPRF, HSD11B2, COL5A1, SORBS1, NEBL, CXCL12, MYH7B, SULF2, RHOB, SELENOP, IQGAP2, MKI67, MYO5C, MYC, SOAT2, IER3, MGAT4A, ASS1, GJA1, ALCAM, PARM1, DUSP5,
PODXL, GADD45G, CXCL14, CADPS2, ETS1, GPNMB, PLEKHA6, EPHX1, CDH15, MYLK, TMEM37, NPNT, SEMA3C, SPARC, MYOF, INHBB, ZFP36, SLC2A3, NRP1, CASZ1, CFH, CREB3L1, MAF, CD55, PLXNA2,
CGNL1, TOX4, NEDD4L, HMOX1, LAMA4, MCAM, CLDN1, SMIM29, ABCA1, PLEKHH1, SLC1A3, IGFBP6, ANGPTL4, CAV1, PLLP, ADAMTS1, SLC47A1, NR4A2, CGN, RRAGD, TSC22D3, AK4, CAMK2N1
